riboflavin transmembrane transporter activity (GO:0032217)
Mus musculus, miEAA, GO Annotations indirect mature

microRNAs (3):
mmu-miR-5113, mmu-miR-3076-3p, mmu-miR-338-3p
